Organism: Mus musculus
Source: Alliance of Genome Resources disease annotations
Evidence codes: IEA electronic annotation; TAS traceable author statement

Associated genes (1):
- Col1a1 (collagen, type I, alpha 1): implicated, TAS (Col1a1<Mov13>) PMID:2402497; TAS (Col1a1<em1Nju>) PMID:31369917 | implicated via orthology, IEA based on COL1A1 (Hsa)

Disease: osteogenesis imperfecta type 1
An osteogenesis imperfecta that is characterized by bone fragility and blue sclerae and has material basis in dominantly inherited mutations in the COL1A1 gene on chromosome 17q21.33 or the COL1A2 gene on chromosome 7q21.3.
Identifier: DOID:0110334
Synonyms: OI1; OI type I; osteogenesis imperfecta, COL1A2-related; osteogenesis imperfecta tarda; osteogenesis imperfecta, type 1A; osteogenesis imperfecta type 1, mild
Parent terms: is a autosomal dominant disease; is a osteogenesis imperfecta; is a dentinogenesis imperfecta
